Organism: Drosophila melanogaster
Source: Gene Ontology annotations
Aspect: biological process
Evidence codes: IBA biological aspect of ancestor; ISS sequence or structural similarity

Genes annotated directly (1):
- Gip (GIP-like): involved in, IBA; ISS PMID:10561547

Further genes annotated to more specific terms (3):
- CG31673 (uncharacterized protein)
- CG11241 (uncharacterized protein)
- Agxt (Alanine-glyoxylate aminotransferase)

GO term: glyoxylate metabolic process
The chemical reactions and pathways involving glyoxylate, the anion of glyoxylic acid, HOC-COOH.
Identifier: GO:0046487
Synonyms: glyoxylate metabolism
Parent terms: is a aldehyde metabolic process; is a monocarboxylic acid metabolic process
Child terms with annotated genes: glyoxylate catabolic process (3)
